Organism: Homo sapiens
Source: MSigDB 2026.2.Hs, GO biological process

Members (17):
BSN, SCRIB, SYN1, PTEN, PCLO, NLGN2, CTNNB1, BRSK1, NRXN1, RAB3A, SYN3, CTBP1, NLGN1, SYNDIG1, SYN2, BRSK2, CDH2

Gene list: GOBP_SYNAPTIC_VESICLE_CLUSTERING
synaptic vesicle clustering
Exact source: GO:0097091
